microRNA set: NONMMUG030873
Species: Mus musculus
Database: miEAA, NPInter mature

microRNAs (4):
- mmu-miR-7002-3p
- mmu-miR-377-3p
- mmu-miR-218-5p
- mmu-miR-876-5p
